# Smc3 (structural maintenance of chromosomes 3)

Organism: Mus musculus
Source: ChIP-Atlas target genes
Method: ChIP-seq peaks within 1 kb of the transcription start site, averaged over public experiments; at most 1,000 genes are listed

Genes ranked by mean peak score (1000):
Gins4, Irak2, Ccdc110, Tmem270, Nsfl1c, Acbd4, Slc36a1, Snx18, Pde2a, C1qbp, Cirbp, Atp5mc2, Xtbd1, Mterf1a, Dhx8, Rapgef1, Faap20, Diaph1, Ahcyl1, Hook2, Sp2, Vps18, Mycl, Iscu, Piezo1,
Pafah2, Ccin, Chd9, Cnnm2, Gnpda1, Nudt15, Ciao3, Haspin, Ankrd39, Snai1, Pxn, Vav2, Mterf1b, Ptpre, Rac3, Scnn1g, Comtd1, Ccdc88c, Selenom, Cilk1, Lgi4, Tgfb3, Plcd3, Top1mt, Trappc3,
Adprs, Abca14, Mgat5b, Sh3glb1, Pou2f2, B4galnt1, Mrpl39, Ndufa6, Ap5s1, Ccdc83, Fmnl3, Nr6a1, Spata20, Nog, Gbp3, Traf5, Nat8f4, Cep164, Col1a1, Nceh1, Bcl2l1, Asmt, Lsm4, Cdk9, Ap1m2,
Dpep2, Slc33a2, Gtf2h2, Scgb1c1, B9d1, Socs3, Megf10, Pdzd9, Slc39a13, Suds3, Polr3e, Rsad1, Spns1, Rai1, Mcm5, Tmem14a, Abr, Rnf43, Kcnh1, Egr2, Mtnr1a, Cstdc2, Snrpe, Gprc5b, Dusp23,
Tcf7l1, Mlf2, Timm22, Rae1, Ddx20, Ninj2, Islr2, Upk2, Adrm1, Hsd3b7, Copg1, Hcrtr1, A630001G21Rik, Zfp638, Stag1, Thbs3, Entpd1, Tesk1, Plekhb1, Tctn3, Catip, Trex1, 2010003K11Rik, Sik2, Tedc1,
Tsfm, Nes, Ankrd2, Smim44, Gadd45b, Rab32, Radil, Rerg, Lsr, Fam187b, Lsm11, Tinf2, Vps36, Rhof, Mob3b, Cdc20b, Srcin1, Grik4, Lingo1, Dtx4, Gstm1, Fuca1, Stat6, Slc25a45, Ccny,
Amz2, Med23, Adam19, Wrap53, Trp53, Rasd1, Mc5r, Mical2, Katnbl1, Clu, Rgs9, Zcwpw2, Azi2, Dlk2, Rbm4b, Kdelr1, Col23a1, Rbm17, Vta1, Gucy2g, Nudt17, Dusp13, C1qtnf1, Nob1, Gse1,
Pear1, Cfap299, Trpm3, Oasl1, Grk5, Cdk5rap3, Rnf150, Slc48a1, Plekho2, Coq2, Lif, Coxfa4l3, Basp1, Ppdpf, Tmem191, Ddx41, Megf8, Tpm1, Ark2n, Chct1, Abt1, Nipsnap2, Tsen54, Caskin2, Fam178b,
Fimp1, Dmtn, Tmcc2, Atp7a, Apoa2, Lyzl6, 1600014C10Rik, Steap1, Trpv2, Mnd1, Dgcr6, Drd1, Rab27a, Slc6a19, Pepf, Hsd17b14, Wnt9a, Meltf, Crls1, Syt8, Tnfaip3, Ephb1, Dip2b, Myo1h, Csrp1,
Dnmbp, Mical3, Sh3bp5, Ephb3, Cblc, Dact3, Plekhg2, Dock5, Fcor, Hlcs, Sema6b, Trip10, Hic1, Lrrc24, Arhgef17, Gpr108, Ptpru, Astl, Tnfaip8l2, Slc43a2, Olfml3, Erlin2, Trabd2b, Gm5544, Cd164,
Scara5, Slc35b1, Kif26a, Necab2, Epb41l4a, Tmem95, Fitm2, Ltbp2, Aanat, Scn3a, Rasgrp1, Ramp1, T2, Bcl6b, Abcc5, Mien1, Ahcyl2, Wnt7a, Carmil2, Synm, Sorcs2, Trim69, Med11, Parm1, Nedd4l,
Sirt7, Cimip5, Hbq1b, Ppard, 6820408C15Rik, Abca1, C030006K11Rik, Amigo3, Ddx47, Frg1, Plin3, C1rb, Rpl7l1, S100a3, Endov, Tnfrsf21, Kifc3, Ehd2, Olfm1, Rab37, Cep70, Fntb, Hjurp, A730008H23Rik, Ddx24,
Col27a1, Crbn, Cdk20, Apmap, Sh3rf3, Timcc, Scai, Msantd1, Mafa, Fdxacb1, Cfap68, Apob, Pts, Lrfn2, Glt6d2, Ovca2, Nhlrc1, Smim12, Ctxn1, Tspan18, Bambi, Samd9l, Mmgt2, Lrrc75a, Tap2,
Ablim3, Alox12e, Lgr6, Man2c1, Hoxc5, Rtca, Prnd, Aadat, Hoxb5, Ago2, Cemip, Ppm1f, Pfkfb3, Mertk, Ccdc124, Agfg1, Cenps, Cyp46a1, Rpp30, Fam151b, Nyx, Rrbp1, Parp11, Slc12a9, Apba1,
Stum, Adra1d, Alyref2, Sack1h, Enc1, Gm11100, C1rl, Pfn4, Ints7, Dtl, Flt3l, Ntrk1, Slc30a1, Cep135, Pkn3, Erap1, Tph2, Nme1, Wnk1, Atg101, Tesmin, Pomk, Fbxo7, Tgm2, Meak7,
Mro, Man2b2, Zbtb45, Ankle1, B3gnt9, 2610524H06Rik, Myrf, Parl, Mettl21a, Nemp1, Sspn, Adprhl1, Stk11, Dynlt5, Cdc42ep2, Ift38, 1700037C18Rik, Dhcr7, Vegfa, Pou2f1, Prickle1, Wdr38, Ndufv1, Dctpp1, Mrpl17,
Gjc2, Rilp, Epb41l4b, Slc2a4, Med13, Marcksl1, Nabp2, Zfp398, Mapk14, Rwdd3, Med4, Adamts17, Xylb, Cyp1b1, Cdh23, Eif3f, Adra1b, Deptor, Nsg2, Lpcat4, Fam171a1, C1ra, Prickle4, Frs3, Upf3a,
Ca13, Pcp4, Hsd17b6, Miso1, Sec31b, Cenpx, Mrps14, Elf3, Ccdc126, Flnb, Cfap97d1, Hbq1a, Mgst3, Becn1, Ppm1j, Spata33, Chmp1a, Nppc, Ago1, Fh1, Cdk6, Dtwd2, Lhfpl7, Senp3, Oma1,
Best1, Mrpl38, Limk2, Ppp1r14a, Diras2, Efnb1, B3gat2, Pik3r5, Trim65, Wnt11, Ltbp1, Rbpjl, Glipr2, Tnni2, Cbfa2t3, Rnd3, Fbl, Ankrd6, Lrrc45, Cdc14b, Cpne8, Pdgfra, Zfta, Inka1, Serpinb9,
Lsmem1, Socs1, Adra2b, Mafb, Cutc, Cox15, Pex10, Napa, Saa3, Map4k5, Atl1, Plec, Cdk17, Gng8, Tmem242, Dipk1a, Vps13d, Ntn5, Ddo, Grcc10, Ppp2cb, Pink1, Acss2, Tshr, Csk,
Trio, Faf2, Denr, Rad51d, Carmil1, Tns1, Rufy4, Rtn4rl1, Ttll1, Trappc3l, Cebpd, Col6a2, N4bp2l2, Efna1, Phlpp1, Crybg1, Elmo1, Afmid, Npr1, Sik3, Pafah1b2, Cav1, Cd300lg, Zfp341, Bdh2,
Ccdc177, Ndufc1, Plcb1, Ddah2, Pigo, Bms1, Alpl, Nr1h3, Ggct, Cdh24, Tbc1d9b, Rrp9, Parp3, Tent5b, Kifc5b, Epc1, 2200002D01Rik, Sack1d, Ccdc71l, Chd1l, Kctd15, Sh3pxd2a, Tmem200a, Cercam, Nt5c1a,
Gypa, Wbp2, Kifc2, Taf1c, Lrrc66, Tmem158, Gdf5, Rab3il1, F3, Rbis, Tmem167b, Irak3, Plekhg5, Tmtc2, Fbxo32, Lmtk2, Kcnk13, Bpi, Gh, Slc25a1, Alkbh7, Npdc1, Kcnj11, Lrrc59, Lactbl1,
Htr1a, Reps1, Dsel, Zpbp, LOC114841036, Fkbp2, Inhba, Rnf215, Ccbe1, Glipr1l3, Nol7, Matn2, Igfbp7, Dhx30, Mfhas1, Wdr41, Mc3r, Galt, Rrp1, Frmd6, Cd276, Trpm5, Prcp, Ddias, Clec2d,
Atad2b, Otos, Ube2q1, Azin1, Synj2, Fam133b, Casp2, Cldn1, Dpysl3, Ppfia4, Rcc1, Lpin3, Prmt3, Adar, Vps4a, Fam3c, Tmem220, Klhdc9, Ect2l, Akt1, Fis1, Cplane2, Gosr1, Ajuba, Trmu,
Bhlhe40, Spry1, AI413582, Golgb1, Sik1, BC004004, Spart, Decr2, Mars1, Znrf1, Sfi1, Esr2, Myof, Rapgef3, Foxs1, Apbb2, Rpl37rt, Lrig2, Eif3g, Prss57, Nfkbil1, Atp6v1g2, Ptpn2, Gm3336, Pdrg1,
Ndufaf6, Ap5b1, Tonsl, Npc1, Coil, Drc12, Rpp14, Htd2, Irag1, Lrrc3c, Zfp54, Cacnb3, Trappc5, Nck1, Slc9a4, Camk1d, Fam161a, Upk1a, Lsm2, Dync1li2, Flvcr2, Dnajc22, Pdlim7, Fam220a, Rprm,
Atp2c1, Elapor1, Cfap276, Hapln2, Nlrx1, Igf1r, Ttc21b, Cdkn2b, Icam4, Cyp11a1, Tafa2, Cdc73, Alkbh4, Setd5, Uqcrc1, Gpx8, Rgcc, H13, Zfp251, Stx3, Gabpb2, Edn1, Apc2, Gfi1b, Adora2a,
Sema5b, Pmm1, Cenpc1, Usp2, Slco2b1, Erfe, Arpc3, Kctd18, Lrrk1, Fhod3, Cox19, Adra2a, Gorasp2, Dusp1, Mtf1, Irf9, Als2, Dand5, Hoga1, Ror2, Clcn4, Slc16a11, Dennd6b, Cxcr4, Patz1,
Thbs1, Pld2, Gask1b, Snapin, Ess2, Cpsf1, Zfp696, Gfm1, Pnisr, Rasal1, Wdr37, Ssbp2, Cyren, Nop14, Grk4, Syt17, Acaa1b, Prpf18, Cntfr, Ngdn, Pcgf1, Asb4, Prodh2, Prr5l, Armc5,
Fam222a, Garnl3, Cabin1, Fam131b, Cbl, Tamm41, Atmin, Setbp1, Cuedc2, Ocm, Gpr160, Get1, Pex7, Morn3, Rraga, Crem, Dnlz, Spag1, Gm10634, Scap, Gm13285, Lyrm7, Nfkb2, Fut7, Stim1,
Cars2, Slc24a3, Noc3l, Npff, Ccdc142, Ets2, Tgfb1i1, Ap1m1, Timp2, Ints14, Rbp7, Siral2, Slc35e4, Timeless, Palm, Dgkz, Hspb9, Ush1g, Otop2, Rpl18a, Pop5, Pcdhgb8, Tlr2, Cfap46, Myo7a,
Slc6a4, Dennd4b, Rnasel, Uckl1, Abcb8, Atp6v0d1, Ca2, Ccdc63, Mycn, Grn, Smc3, Poc1a, Fgf7, Arrb2, Setd2, Cep120, Cacybp, Letmd1, Tmem134, Aip, Rhou, Secisbp2, Sufu, Actr1a, Gm13290,
Gm13289, Rhog, Ror1, Zfp51, Kmt2b, Iqgap2, Tdrd7, Gm6569, Def8, Hs1bp3, Ephb6, H6pd, Tigd2, Suox, Cgnl1, Itga9, Kirrel1, Ube2l6, Nme6, Alcam, Fem1a, Mllt1, Tmem11, Taf15, Gtsf1l,
Vezt, Fgd6, Rab13, Icosl, Tpd52l1, Zfp113, Tlcd1, Tcerg1l, Pim1, Dhx57, Zzz3, Gm10509, Ankrd44, Sh3gl1, Mtdh, Sell, Samd4b, Gmfg, Csf3, Actb, Vps37d, Nrg1, Hebp2, Tex48, Usf2,
Rfc5, Afap1l2, Homez, Trib3, Glipr1l1, Mmaa, Rhoc, Erbb3, Slc1a4, Mad2l2, Polr1f, Ntrk2, Psip1, Tfeb, Cebpb, Tiparp, Tagln, Plp1, Gstm6, Ascl5, Nectin1, Map2k1, Cenpb, Mlst8, Scpep1,
Gnptab, Prlhr, B3glct, Nme8, Tmem44, Rbm15b, Cyhr1, Wif1, Clpb, Ccr1l1, Trim30a, Stmp1, Garem1, Pds5b, Amh, St8sia1, Nit2, Lig4, Mrpl11, Rdh10, Gdnf, Antxr1, Fam241b, Exosc6, Psmd11,
Camta2, Pik3cd, Nbn, Map7, Scd2, Pigc, 4930558K02Rik, Tafa5, Calca, H4c3, Atxn7l1, Gm3667, Gcc1, Cpe, Mei4, Phldb2, Dner, Tmed4, Nyap1, Twsg1, Bicdl2, Pold1, Gimap8, Muc1, Dtx3l,
Tcaf2, Mei1, Arhgef1, Mettl27, Isoc2b, Ruvbl2, Gys1, Plk2, Unc45a, Tsc22d1, Rps6ka5, Rxfp3, Tcp11, Ep400, Ccdc85a, Dhx16, Slco3a1, Plxna2, Gpr135, Bbs10, Pstk, Nt5c, Atp1a1, Eml1, Slc5a5,
Acot11, Tpgs1, App, Pdxdc1, Mpv17l, Wiz, Hrob, Pop7, Camk2d, Tpd52l2, Asb6, Bdnf, Zbp1, Cwf19l2, Atp8b5, Fgf15, Inpp4b, Tubb2a, Vps35l, Gemin4, Dbil5, Gm13286, Fndc1, Gm13288, Thbd
